Organism: Caenorhabditis elegans
Source: Alliance of Genome Resources disease annotations
Evidence codes: IEA electronic annotation

Associated genes (1):
- hmgs-1 (Hydroxymethylglutaryl-CoA synthase): implicated via orthology, IEA based on HMGCS2 (Hsa), Hmgcs2 (Mmu)

Disease: HMG-CoA synthase 2 deficiency
An amino acid metabolic disorder that is characterized clinically by episodes of decompensation (often associated with gastroenteritis or fasting) that present with vomiting, lethargy, hepatomegaly, non ketotic hypoglycemia and, in rare cases, coma and that has material basis in mutation in the HMGCS2 gene on chromosome 1p12.
Identifier: DOID:0081168
Synonyms: 3-Hydroxy-3-Methylglutaryl-CoA Synthase 2 Deficiency; 3-HYDROXY-3-METHYLGLUTARYL-COA SYNTHASE DEFICIENCY; HMGCS2D; HMGCS2 Deficiency; MITOCHONDRIAL 3-HYDROXY-3-METHYLGLUTARYL-COA SYNTHASE DEFICIENCY; Mitochondrial HMG-CoA Synthase Deficiency
Parent terms: is a autosomal recessive disease; is a mitochondrial metabolism disease; is a amino acid metabolic disorder; is a hypoglycemia
